Set: skin fibroblast cell line
Species: Homo sapiens
Database: Harmonizome dataset TISSUES Curated Tissue Protein Expression Evidence Scores
Set type: tissue
Association: protein-tissue associations by integrating evidence from manual literature curation
Measurement: association by literature curation

Genes (11):
- MTHFD1 (methylenetetrahydrofolate dehydrogenase, cyclohydrolase and formyltetrahydrofolate synthetase 1)
- ARID5A (AT-rich interaction domain 5A)
- SCFD1 (sec1 family domain containing 1)
- EXOC4 (exocyst complex component 4)
- TNFRSF10D (TNF receptor superfamily member 10d)
- FGFR1 (fibroblast growth factor receptor 1)
- TNFRSF10B (TNF receptor superfamily member 10b)
- TUBB (tubulin beta class I)
- LTBP2 (latent transforming growth factor beta binding protein 2)
- TNFRSF10C (TNF receptor superfamily member 10c)
- GCLC (glutamate-cysteine ligase catalytic subunit)
